# endothelial cell-matrix adhesion (GO:0090673)

Organism: Mus musculus
Source: miEAA, GO Annotations indirect mature

microRNAs (12):
- mmu-miR-181a-5p
- mmu-miR-181b-5p
- mmu-miR-181c-5p
- mmu-miR-181d-5p
- mmu-miR-329-3p
- mmu-miR-362-3p
- mmu-miR-377-3p
- mmu-miR-466f-3p
- mmu-miR-466i-3p
- mmu-miR-467f
- mmu-miR-669f-3p
- mmu-miR-9-5p
